# increased prostate intraepithelial neoplasia incidence

Organism: Mus musculus (genes given as human orthologs)
Source: Harmonizome dataset MPO Gene-Phenotype Associations
Set type: phenotype
Association: gene-phenotype associations from phenotyping studies of knockout mice
Measurement: association by various assays depending on phenotype

Genes (7):
ACP3, EAF2, MSMB, NBN, NKX3-1, PTEN, ZFHX3

Link: http://www.informatics.jax.org/searches/Phat.cgi?id=MP:0009219
